endosome
Candida dubliniensis CD36, Gene Ontology annotations

A vacuole to which materials ingested by endocytosis are delivered.

Identifier: GO:0005768
Parent terms: is a cytoplasmic vesicle; part of endomembrane system
Child terms with annotated genes: late endosome (4); endosome membrane (1)
Aspect: cellular component
Evidence codes: IEA electronic annotation

Genes annotated directly: located in, IEA (7):
- APL2 (Apl2p)
- APL4 (Apl4p)
- APM1 (Apm1p)
- CD36_30650 (uncharacterized protein)
- CD36_42480 (beclin 1)
- CLC1 (Clc1p)
- SSO2 (syntaxin)

Further genes annotated to more specific terms (4):
APE2 CD36_15810 LKH1 PEP1
